# cellular response to bmp stimulus

Organism: Homo sapiens
Source: Harmonizome dataset GO Biological Process Annotations 2015
Set type: biological process

Any process that results in a change in state or activity of a cell (in terms of movement, secretion, enzyme production, gene expression, etc.) as a result of a bone morphogenetic protein (BMP) stimulus. (Gene Ontology, GO_0071773)

Genes (22):
- ACVR2A (activin A receptor type 2A)
- ACVRL1 (activin A receptor like type 1)
- ADAMTS12 (ADAM metallopeptidase with thrombospondin type 1 motif 12)
- ADAMTS7 (ADAM metallopeptidase with thrombospondin type 1 motif 7)
- BMP2 (bone morphogenetic protein 2)
- CER1 (cerberus 1, DAN family BMP antagonist)
- COL2A1 (collagen type II alpha 1 chain)
- DLX5 (distal-less homeobox 5)
- GATA3 (GATA binding protein 3)
- GATA5 (GATA binding protein 5)
- GATA6 (GATA binding protein 6)
- GDF2 (growth differentiation factor 2)
- HEYL (hes related family bHLH transcription factor with YRPW motif like)
- NOG (noggin)
- PHOX2B (paired like homeobox 2B)
- RUNX2 (RUNX family transcription factor 2)
- SCX (scleraxis bHLH transcription factor)
- SFRP1 (secreted frizzled related protein 1)
- SMAD1 (SMAD family member 1)
- SMAD5 (SMAD family member 5)
- TMEM100 (transmembrane protein 100)
- TNMD (tenomodulin)

Link: http://amigo.geneontology.org/amigo/term/GO:0071773
